Organism: Danio rerio
Source: FishEnrichr library GO Molecular Function 2018
Set type: genes annotated to a Gene Ontology molecular function

Genes (14):
- wdr45b (WD repeat domain 45B)
- phlda3 (pleckstrin homology-like domain, family A, member 3)
- tecpr1a (tectonin beta-propeller repeat containing 1a)
- sap30l (sap30-like)
- bbs5 (Bardet-Biedl syndrome 5)
- tecpr1b (tectonin beta-propeller repeat containing 1b)
- wdr45 (WD repeat domain 45)
- zfyve28 (zinc finger, FYVE domain containing 28)
- zgc:173443 (zgc:173443)
- wipi2 (WD repeat domain, phosphoinositide interacting 2)
- zgc:136254 (zgc:136254)
- wipi1 (WD repeat domain, phosphoinositide interacting 1)
- LOC100332293 (WD repeat domain phosphoinositide-interacting protein 1)
- si:ch211-251f6

Gene set: phosphatidylinositol-3-phosphate binding (GO:0032266)
